Organism: Macaca mulatta
Source: Gene Ontology annotations
Aspect: biological process
Evidence codes: IEA electronic annotation

Genes annotated directly (1):
- SRD5A3 (steroid 5 alpha-reductase 3): involved in, IEA

Further genes annotated to more specific terms (3):
- AKR1C1 (aldo-keto reductase family 1, member C1 (dihydrodiol dehydrogenase 1; 20-alpha (3-alpha)-hydroxysteroid dehydrogenase))
- LOC106996453 (aldo-keto reductase family 1 member B10)
- LOC711440 (aldo-keto reductase family 1 member C3)

GO term: polyprenol catabolic process
The chemical reactions and pathways resulting in the breakdown of polyprenols, prenols with more than 4 isoprenoid residues, which may be all-trans, or a mixture of cis and trans.
Identifier: GO:0016095
Synonyms: polyprenol breakdown; polyprenol catabolism; polyprenol degradation
Parent terms: is a isoprenoid catabolic process; is a polyprenol metabolic process; is a alcohol catabolic process
Child terms with annotated genes: farnesol catabolic process (3)
